Set: hypertrophy, left ventricular
Species: Homo sapiens
Database: Harmonizome dataset GAD Gene-Disease Associations
Set type: disease
Association: gene-disease associations curated from genetic association studies
Measurement: genetic association by data aggregation from genome-wide association and other genetic association studies

Genes (64):
NELL1, NPY5R, TDP2, SFRP2, NPY2R, ARMC2, PHRF1, CTNNA3, RBMS3, ERBB4, NCAM2, SEZ6L, EXT1, PPARD, ROBO2, SPATA17, KCNB2, XDH, IL15, DYSF, PLCG2, LIN7A, MPZL1, WWOX, FADS2,
KCNB1, NPY1R, SHISA9, AGT, NRP1, ZNF16, EDNRA, APCDD1L, PPP6R1, MCTP2, FBXL18, CNKSR3, DCDC2, LHFPL3, SCN11A, LMNTD2, PAIP2B, GLRX3, CDHR5, TMEM258, IRF7, SLC35F3, ACOT13, KCNIP4, MARCHF1,
DPYD, SOX5, FHIT, SCARA3, CDH18, COL25A1, LDLRAD3, BMERB1, ACE, CALCR, CPE, CHN2, CNBD1, EPB41L4A
